sagitta
Danio rerio, Alliance of Genome Resources curated wild-type expression

Otolith that is part of the sacculus.

Identifier: ZFA:0000676
Synonyms: saccular otolith; sacculith
Parent terms: is a otolith; part of saccule
Aspect: zebrafish anatomy

Genes expressed here (1):
- sparc (secreted protein, acidic, cysteine-rich (osteonectin)): (Pharyngula:Prim-5, immunohistochemistry) PMID:18784957
